microRNA set: GO0046902 regulation of mitochondrial membrane permeability
Species: Rattus norvegicus
Database: miEAA, miRWalk GO mature

microRNAs (9):
rno-miR-30c-5p rno-miR-30e-5p rno-miR-145-5p rno-miR-16-5p rno-miR-15b-5p rno-miR-30d-5p rno-miR-30a-5p rno-miR-1-3p rno-miR-30b-5p
